# positive regulation of glycoprotein metabolic process

Organism: Homo sapiens
Source: Harmonizome dataset GO Biological Process Annotations
Set type: biological process
Association: gene-biological process associations from curated gene annotations
Measurement: association by literature curation

Any process that activates or increases the frequency, rate or extent of glycoprotein metabolic process. (Gene Ontology, GO_1903020)

Genes (15):
- PXYLP1 (2-phosphoxylose phosphatase 1)
- ARFGEF1 (ARF guanine nucleotide exchange factor 1)
- SOAT1 (sterol O-acyltransferase 1)
- CCL19 (C-C motif chemokine ligand 19)
- SLC51B (SLC51 subunit beta)
- CCL21 (C-C motif chemokine ligand 21)
- CTNNB1 (catenin beta 1)
- TCF7L2 (transcription factor 7 like 2)
- CCR7 (C-C motif chemokine receptor 7)
- RAB1B (RAB1B, member RAS oncogene family)
- PAWR (pro-apoptotic WT1 regulator)
- CHP1 (calcineurin like EF-hand protein 1)
- RAB1A (RAB1A, member RAS oncogene family)
- RAMP1 (receptor activity modifying protein 1)
- PLCB1 (phospholipase C beta 1)

Link: http://amigo.geneontology.org/amigo/term/GO:1903020
